Organism: Homo sapiens
Source: Rat Genome Database disease ontology annotations
Evidence codes: IAGP association of genotype and phenotype

Genes annotated directly (2):
- SDHA (succinate dehydrogenase complex flavoprotein subunit A): IAGP from ClinVar; IAGP from OMIM; IAGP from ClinVar PMID:10721988; 25 more
- ZMYND11 (zinc finger MYND-type containing 11): IAGP from ClinVar

Disease: pheochromocytoma/paraganglioma syndrome 5
A paraganglioma characterized by the development of neuroendocrine tumors, usually in adulthood that has material_basis_in heterozygous mutation in the SDHA gene on chromosome 5p15.
Identifier: DOID:0061220
Synonyms: Paragangliomas 5; PGL5; PPGL5
Parent terms: is a Hereditary Paraganglioma-Pheochromocytoma Syndromes
